Organism: Mus musculus (genes given as human orthologs)
Source: Harmonizome dataset MPO Gene-Phenotype Associations
Set type: phenotype
Association: gene-phenotype associations from phenotyping studies of knockout mice
Measurement: association by various assays depending on phenotype

Genes (27):
ASPH CSRP3 SFRP2 CYP19A1 BRAF IGF1 MYBPC3 PDE4D PLAU TBX3 FXYD1 FKBP1B RAF1 MYH6 SLC8A1 ANXA6 MMP9 PDC GATA5 AKAP12 NOS3 KLF3 PIK3CG NOS1 ARRB1
SLN PLN

Gene set: increased cardiac muscle contractility
greater than the normal ability of the heart muscle to shorten or to develop increased tension, often measured by dP/dT max, fractional shortening (FS), velocity of circumferential fiber shortening (Vcfc), peak of aortic outflow velocity (PAV), and ventricular ejection fraction volume (Mammalian Phenotype Ontology, MP_0005599)
Link: http://www.informatics.jax.org/searches/Phat.cgi?id=MP:0005599
